# autosomal dominant intellectual developmental disorder 41

Organism: Xenopus laevis
Source: Alliance of Genome Resources disease annotations
Evidence codes: IEA electronic annotation

An autosomal dominant intellectual developmental disorder that has material basis in an autosomal dominant mutation of the TBL1XR1 gene on chromosome 3q26.32.

Associated genes (2):
- tbl1xr1.L (transducin (beta)-like 1 X-linked receptor 1 L homeolog): implicated via orthology, IEA based on TBL1XR1 (Hsa)
- tbl1xr1.S (transducin (beta)-like 1 X-linked receptor 1 S homeolog): implicated via orthology, IEA based on TBL1XR1 (Hsa)

Identifier: DOID:0070071
Synonyms: autosomal dominant mental retardation 41; autosomal dominant non-syndromic intellectual disability 41; INTELLECTUAL DISABILITY, AUTOSOMAL DOMINANT 41; MRD41
Parent terms: is a autosomal dominant intellectual developmental disorder
